# vestibular disease

Organism: Caenorhabditis elegans
Source: Alliance of Genome Resources disease annotations
Evidence codes: IEA electronic annotation

An inner ear disease that is located in the vestibular system.

Associated genes (1):
- shk-1 (Potassium voltage-gated channel protein shk-1): implicated via orthology, IEA based on Kcna10 (Mmu)

Further genes annotated to more specific terms (12):
- hsp-1 (Heat shock protein hsp-1)
- irk-3 (IRK_C domain-containing protein;Inward rectifier potassium channel C-terminal domain-containing protein)
- spe-5 (V-type proton ATPase subunit B 2)
- sulp-7 (SLC26A/SulP transporter domain-containing protein;STAS domain-containing protein)
- ptpn-22 (Protein-tyrosine-phosphatase)
- mthf-1 (putative methylenetetrahydrofolate reductase (NADPH))
- utx-1 (JmjC domain-containing protein)
- jmjd-3.2 (JmjC domain-containing protein)
- vha-12 (V-type proton ATPase subunit B 1)
- rfc-1 (Replication factor C subunit 1)
- set-16 (PHD-type domain-containing protein)
- sulp-8 (STAS domain-containing protein)

Identifier: DOID:3426
Synonyms: vertigo, vestibular disorder; vestibular diseases
Parent terms: is a inner ear disease
Child terms with annotated genes: enlarged vestibular aqueduct (5); Kabuki syndrome (3); Bilateral Vestibulopathy (1); Vertigo (3)
